adermatoglyphia
Xenopus laevis, Alliance of Genome Resources disease annotations

A skin disease characterized by lack of epidermal ridges on the fingers, toes, palms and soles that has material basis in heterozygous mutation in the SMARCAD1 gene on chromosome 4q22.3.

Identifier: DOID:0111357
Synonyms: absence of fingerprints; ADERM; ADG; congenital absence of fingerprints; immigration delay disease; isolated congenital adermatoglyphia
Parent terms: is a autosomal dominant disease; is a Genetic Skin Diseases
Evidence codes: IEA electronic annotation

Associated genes (2):
- smarcad1.S (SNF2 related chromatin remodeling ATPase with DExD box 1 S homeolog): implicated via orthology, IEA based on SMARCAD1 (Hsa)
- smarcad1.L (SNF2 related chromatin remodeling ATPase with DExD box 1 L homeolog): implicated via orthology, IEA based on SMARCAD1 (Hsa)
